Organism: Homo sapiens
Source: Harmonizome dataset HMDB Metabolites of Enzymes
Set type: metabolite
Association: protein-metabolite associations by manual literature curation
Measurement: association by literature curation

Genes (34):
APOA1, CEL, SLC27A1, P4HB, APOA5, PNPLA3, MOGAT2, PNPLA4, DGAT2, LIPF, CD36, MOGAT1, APOC3, PNLIPRP2, PLB1, LIPE, LIPC, APOA4, LPL, LIPG, PNLIPRP1, PNLIP, MOGAT3, DGAT1, CPT1A,
MGLL, LIPA, CPT2, CETP, MTTP, APOE, CES1, APOB, CPT1B

Gene list: TG(18:0/18:1(9Z)/20:3n6)
Link: http://www.hmdb.ca/metabolites/HMDB44953
